Plasmodium berghei: curated Gene Ontology annotations
Source: UniProt-GOA
Evidence codes: IMP mutant phenotype; ISS sequence or structural similarity

actin cytoskeleton (cellular component, GO:0015629)
- B8QYR5 (Profilin): located in, ISS

cytoplasm (cellular component, GO:0005737)
- CSP (Circumsporozoite protein): located in, ISS

mitochondrial inner membrane (cellular component, GO:0005743)
- COI (Cytochrome c oxidase subunit 1): located in, ISS
- MT-CYB (Cytochrome b): located in, ISS

plasma membrane (cellular component, GO:0005886)
- CSP: located in, ISS

actin monomer binding (molecular function, GO:0003785)
- B8QYR5: enables, ISS

cytochrome-c oxidase activity (molecular function, GO:0004129)
- COI: enables, ISS

phospholipid binding (molecular function, GO:0005543)
- B8QYR5: enables, ISS

actin cytoskeleton organization (biological process, GO:0030036)
- B8QYR5: involved in, ISS

cytoplasmic actin-based contraction involved in cell motility (biological process, GO:0060327)
- B8QYR5: involved in, ISS

positive regulation of developmental process (biological process, GO:0051094)
- CSP: involved in, IMP PMID:9002517
